Organism: Macaca mulatta
Source: Gene Ontology annotations
Aspect: molecular function
Evidence codes: IEA electronic annotation

Genes annotated directly: enables, IEA (9):
SLC27A3 SLC27A4 SLC27A5 ACSL4 ACSBG1 ACSF3 SLC27A2 SLC27A6 SLC27A1

GO term: very long-chain fatty acid-CoA ligase activity
Catalysis of the reaction: a very long-chain fatty acid + ATP + CoA = a very long-chain fatty acyl-CoA + AMP + diphosphate. A very long-chain fatty acid has an aliphatic tail containing more than 22 carbons.
Identifier: GO:0031957
Synonyms: very-long-chain fatty acid-CoA ligase activity; very-long-chain-fatty-acid-CoA ligase activity
Parent terms: is a fatty acid-CoA ligase activity
